# setdb1

Organism: Homo sapiens
Source: Harmonizome dataset GeneRIF Biological Term Annotations
Set type: biological term
Association: gene-biological term associations from literature-supported statements describing functions of genes
Measurement: association by literature curation

SET domain, bifurcated 1. This gene encodes a histone methyltransferase which regulates histone methylation, gene silencing, and transcriptional repression. This gene has been identified as a target for treatment in Huntington Disease, given that gene silencing and transcription dysfunction likely play a role in the disease pathogenesis. Alternatively spliced transcript variants of this gene have been described.[provided by RefSeq, Jun 2011] (NCBI Entrez Gene Database, 9869)

Genes (11):
AKT1, CBX5, CDKN2A, CHAF1B, DNMT3A, KDM1A, MBD1, PPARG, SETDB1, TRIM28, ZNF274
